Organism: Xenopus laevis
Source: Gene Ontology annotations
Aspect: molecular function
Evidence codes: IEA electronic annotation

Genes annotated directly (2):
- atic.L: enables, IEA
- atic.S: enables, IEA

GO term: phosphoribosylaminoimidazolecarboxamide formyltransferase activity
Catalysis of the reaction: 10-formyltetrahydrofolate + 5'-phosphoribosyl-5-amino-4-imidazolecarboxamide = tetrahydrofolate + 5'-phosphoribosyl-5-formamido-4-imidazolecarboxamide.
Identifier: GO:0004643
Parent terms: is a hydroxymethyl-, formyl- and related transferase activity
